GO term: nitric oxide binding
Species: Sus scrofa
Database: Gene Ontology annotations
Description: Binding to nitric oxide (NO).
Identifier: GO:0070026
Synonyms: nitrogen monoxide binding; nitrosyl binding; NO binding
Parent terms: is a small molecule binding
Aspect: molecular function
Evidence codes: IEA electronic annotation

Genes annotated directly (2):
- CBS (cystathionine beta-synthase): enables, IEA
- THAP4 (THAP domain containing 4): enables, IEA
